Relations of Homo sapiens CLTRN in MSigDB transcription factor motif sets, through Pathway Commons

CLTRN has its expression controlled by FOXO4; HNF1A; MEIS1; MYB; PITX2.